cebpg
Homo sapiens, Harmonizome dataset GeneRIF Biological Term Annotations

CCAAT/enhancer binding protein (C/EBP), gamma. The C/EBP family of transcription factors regulates viral and cellular CCAAT/enhancer element-mediated transcription. C/EBP proteins contain the bZIP region, which is characterized by two motifs in the C-terminal half of the protein: a basic region involved in DNA binding and a leucine zipper motif involved in dimerization. The C/EBP family consist of several related proteins, C/EBP alpha, C/EBP beta, C/EBP gamma, and C/EBP delta, that form homodimers and that form heterodimers with each other. CCAAT/enhancer binding protein gamma may cooperate with Fos to bind PRE-I enhancer elements. Two transcript variants encoding the same protein have been found for this gene. [provided by RefSeq, Nov 2011] (NCBI Entrez Gene Database, 1054)

Set type: biological term
Association: gene-biological term associations from literature-supported statements describing functions of genes
Measurement: association by literature curation

Genes (2):
- CEBPG (CCAAT enhancer binding protein gamma)
- ERCC5 (ERCC excision repair 5, endonuclease)
